# membrane organization

Organism: Bos taurus
Source: Gene Ontology annotations
Aspect: biological process
Further genes annotated only to more specific terms: 391
Evidence codes: IBA biological aspect of ancestor; IEA electronic annotation; ISS sequence or structural similarity

A process which results in the assembly, arrangement of constituent parts, or disassembly of a membrane. A membrane is a double layer of lipid molecules that encloses all cells, and, in eukaryotes, many organelles; may be a single or double lipid bilayer; also includes associated proteins.

Genes annotated directly (1):
- CHP1 (calcineurin like EF-hand protein 1): involved in, ISS

Genes annotated directly: involved in, IEA (8):
- CLN3 (CLN3 lysosomal/endosomal transmembrane protein, battenin)
- CCDC88A (coiled-coil domain containing 88A)
- LPCAT2 (lysophosphatidylcholine acyltransferase 2)
- ABCA7 (ATP binding cassette subfamily A member 7)
- AGRN (agrin)
- PMP2 (peripheral myelin protein 2)
- PITPNA (phosphatidylinositol transfer protein alpha)
- PITPNB (phosphatidylinositol transfer protein beta)

Genes annotated directly: involved in, IBA (6):
- SH3GLB1 (SH3 domain containing GRB2 like, endophilin B1)
- SAR1A (secretion associated Ras related GTPase 1A)
- SH3GLB2 (SH3 domain containing GRB2 like, endophilin B2)
- MBP (myelin basic protein)
- SH3GL1 (SH3 domain containing GRB2 like 1, endophilin A2)
- SAR1B (secretion associated Ras related GTPase 1B)

Identifier: GO:0061024
Synonyms: cellular membrane organisation; cellular membrane organization; membrane organisation
Parent terms: is a cellular component organization
Child terms with annotated genes: postsynaptic membrane organization (10); phospholipid transfer to membrane (2); vesicle budding from membrane (41); nuclear envelope organization (25); mitochondrial membrane organization (30); plasma membrane organization (76); membrane invagination (26); membrane disassembly (2); membrane raft organization (16); protein transport within lipid bilayer (3); T-tubule organization (3); neuronal ion channel clustering (7); synaptic vesicle membrane organization (10); protein insertion into membrane (43); membrane fusion (80); midbody abscission (16); membrane assembly (29); nuclear membrane organization (17); membrane fission (7); endoplasmic reticulum membrane organization (9); regulation of membrane lipid distribution (60); presynaptic membrane organization (4); lysosomal membrane organization (5); membrane tubulation (3); membrane bending (1); trans-Golgi network membrane organization (1); intermembrane lipid transfer (32)
